# abdominal 7 neuroblast NB3-5

Organism: Drosophila melanogaster
Source: Alliance of Genome Resources curated wild-type expression

Any neuroblast NB3-5 (FBbt:00001375) that is part of some abdominal segment 7 (FBbt:00000028).

Genes expressed here (1):
- zfh2 (Zn finger homeodomain 2): (larval stage, immunohistochemistry) PMID:1426635

Identifier: FBbt:00003603
Synonyms: A7 neuroblast 9; A7 neuroblast NB3-5; abdominal 7 dorso-lateral neuroblast; abdominal 7 neuroblast 9; abdominal 7 neuroblast NB3-5; neuroblast 9 of abdominal segment 7
Parent terms: is a abdominal neuroblast NB3-5; is a anterior abdominal neuroblast; part of abdominal segment 7
